Transcription factor: ZNF763 (zinc finger protein 763)
Species: Homo sapiens
Database: ChEA3 tissue library, all tissues
Content: genes co-expressed with the factor in samples of this tissue

Co-expressed genes (300):
ZBTB8OSP1, PRKN, SLC38A8, ZNF540, SCRN3, SST, CTD-2006C1.13, RP11-508N12.3, PCDHB11, ITFG1, RP11-115M14.1, ZNF33BP1, FASTKD3, RP11-1319K7.1, RP11-195E2.2, TECTA, GJA1P1, ERO1B, RSPH3, FDPSP3, AHCYP2, RP11-162A12.3, PRDX2P3, ABHD18, CTTNBP2,
ZNF271P, DIXDC1, GATAD1, AUH, ERI2, LRRC1, ZNF254, RP11-133N21.7, TPD52, SUGT1P3, PEX12, FUT4, NEUROD1, CBLN4, CYP51A1P2, DDO, RP11-385J1.3, MAGEE1, RDX, ZNF200, ARHGEF38, MBOAT2, RIMBP2, ZNF500, TSPEAR,
ATXN1, TMBIM4, ATP8B3, SAMD9, PON3, MED12L, WDCP, TTC23L, CEP44, RP11-23J18.1, RP11-329A14.1, ZNF559, TMEM200A, MSL2, ZKSCAN2, RP11-155G14.5, GCH1, GCK, DCLRE1C, INPP5B, FAM171B, ABCF3, ATG9B, FNDC8, RUNX1T1,
KLHL32, INTS8, AC005752.10, HS2ST1, CUL5, RP1-144F13.4, TMEM14DP, CDNF, CDC42BPA, SAR1A, SIAH3, GPX6, NEK11, PPIP5K2, C1orf56, NPHP1, NSRP1P1, SRSF6, RP11-10L12.1, RPL35AP3, CADPS, BORCS7, RP11-810D13.1, SELENOF, MBL1P,
AC005300.5, UBE2D4, ZNF813, PDX1, KAT6B, CNOT9, RFX2, PRDM2, ARL17B, FAM217A, AK7, CTTNBP2NL, BLOC1S3, TRA2A, PFDN5, SDAD1P1, MARK3, RPS6KB1, ZNF519, RP4-635E18.9, PCSK2, RP11-638L3.4, SPAG16, KRT8P12, CTD-2195M15.1,
ISL1, RP11-244E17.1, SLC30A7, BCHE, UQCC1, GABARAPL2, ZFP62, PCDHGB9P, PLPP6, COQ10A, ANKRD42, RPL7P58, MNX1, CTC-471J1.10, CASR, ARMH4, RP11-757G14.3, HEPACAM2, RNF183, STXBP3, RP11-460G11.2, ZNF518B, RPS15AP5, PFN4, IFT20,
RP11-355O1.7, CBR4, RAP1GDS1, AHI1, MMS22L, GPRASP2, GMCL1, ZNF708, PCDHB12, RP11-43F13.1, OSTCP4, SREK1, RICTOR, BEND5, IAH1, MTCO3P11, CLNS1AP1, NPM1P18, TIA1, PTGR3, RP11-177B4.1, PTBP2, ENPP5, ARID3C, RP11-306I1.1,
RPL31P59, EYS, RP11-111H13.1, RIIAD1, IQCK, SPATA6L, AK6, SDHAF3, SLC29A4, MTSS1, C22orf42, DNAJB14, CPLANE1, LDHAL6CP, ZNF138, SCP2, RBM41, CTB-167G5.3, H3P16, MTRF1, SPATA1, AC063976.7, MEMO1, RP11-212D19.4, RP11-139K1.2,
CASP2, RBM6, PDE6B, MTND6P7, RP11-325L12.3, ALDH7A1, AC006011.4, EFCAB3, GTF2IP11, NCKAP1, RBM26, TXNP6, RNFT2, TTC22, SLC48A1, KANSL1L, PNRC2, CSNK2A2, HARBI1, ZNF670, METTL6, RP1-249H1.3, GRAMD1C, BMS1P2, SIGLEC11,
PCBD1, NHLRC2, SSX7, ADGRD2, ATG12, RP11-480I12.9, LIX1L, CTD-2562G15.2, RP11-260N14.1, SMNDC1, KLHDC2, YWHAQP6, NEPNP, EXOC4, BOLA2P3, LARP1P1, SNX19P2, UBR2, GDI2, SLC25A5P8, FOXL2NB, HSPA14, TERF2IP, PLA1A, AC015977.5,
LYSMD1, ZNF10, SENP7, RAX2, WHAMM, RP11-484L7.2, DIS3L, NYAP2, RP11-677N16.1, NPAP1P2, SRPRB, SLC25A12, BAG4, AC144530.1, HADH, CTD-2547L16.3, CEP95, LGSN, DEMA1, AC074141.3, BSND, RP11-732A19.1, EFCAB5, PRSS40A, CTD-2301A4.3,
RP11-443F16.1, GRM6, EIF4E3, RP11-454F8.2, AC092641.2, HERC2P9, TMEM74B, RP11-307A17.2, RBM44, BNIP3P37, RAD52, RP11-44D5.1, TSPAN3, FAM76A, ZNF841, TTC21A, CNOT7, FADS6, ETNK1, DDX25, FNBP1L, CTD-2290C23.1, RP11-455G16.1, ANKRD6, ZNF83
